Organism: Bos taurus
Source: Gene Ontology annotations
Aspect: biological process
Evidence codes: IEA electronic annotation; ISA sequence alignment

Genes annotated directly (4):
- CHRM1 (cholinergic receptor muscarinic 1): involved in, IEA
- CHRM3 (cholinergic receptor muscarinic 3): involved in, IEA
- KCNMA1 (potassium calcium-activated channel subfamily M alpha 1): involved in, ISA PMID:8973172
- SLC4A9 (solute carrier family 4 member 9): involved in, IEA

GO term: saliva secretion
The regulated release of saliva from the salivary glands. In man, the saliva is a turbid and slightly viscous fluid, generally of an alkaline reaction, and is secreted by the parotid, submaxillary, and sublingual glands. In the mouth the saliva is mixed with the secretion from the buccal glands. In man and many animals, saliva is an important digestive fluid on account of the presence of the peculiar enzyme, ptyalin.
Identifier: GO:0046541
Synonyms: salivation
Parent terms: is a body fluid secretion; is a digestive system process; is a secretion by tissue
